GO term: positive regulation of cell cycle
Species: Dictyostelium discoideum
Database: Gene Ontology annotations
Description: Any process that activates or increases the rate or extent of progression through the cell cycle.
Identifier: GO:0045787
Synonyms: positive regulation of cell cycle progression; positive regulation of progression through cell cycle; up regulation of progression through cell cycle; up-regulation of progression through cell cycle; upregulation of progression through cell cycle
Parent terms: is a positive regulation of cellular process; is a regulation of cell cycle
Regulates: positively regulates cell cycle
Child terms with annotated genes: positive regulation of mitotic cell cycle (5); positive regulation of meiotic cell cycle (1); positive regulation of cell cycle process (11)
Aspect: biological process
Evidence codes: ISS sequence or structural similarity

Genes annotated directly (1):
- cwc2 (pre-mRNA-splicing factor cwc2): involved in, ISS

Further genes annotated to more specific terms (11):
- fttB (hypothetical protein)
- anapc8 (anaphase promoting complex subunit 8)
- pakA (PAKA subfamily protein kinase)
- anapc6 (TPR repeat-containing protein)
- anapc11 (anaphase promoting complex subunit 11)
- anapc5 (anaphase promoting complex subunit 5)
- cdc25 (rhodanese-like domain-containing protein)
- DDB_G0284065 (RapGAP/RanGAP domain-containing protein)
- racE (Rho GTPase)
- svkA (STE20 family protein kinase)
- DDB_G0288147 (PKC domain-containing protein, PE/DAG binding)
